# GOBP_POSITIVE_REGULATION_OF_ORGANELLE_ASSEMBLY

Organism: Mus musculus
Source: MSigDB 2026.2.Mm, GO biological process

positive regulation of organelle assembly

Members (94):
Akt1 Arhgap35 Atg2a Atg5 Atg7 Atm Atmin Bbs4 Becn1 Caprin1 Ccdc15 Ccdc88a Ccp110 Cep120 Cep135 Cep295 Chek2 Cnot1 Cnot2 Cnot6 Cnot6l Cpap Crocc Cul3 Dync1h1
Dynll1 Dzip1 Elapor1 Entr1 Fuz Gpsm2 Gsk3b Hap1 Hif1a Hsf1 Htt Ift20 Ift88 Kctd10 Kctd17 Lpar1 Lrsam1 Mapk15 Mark4 Mns1 Moap1 Numa1 Nup62 Pan2 Pan3
Pdcd6ip Pip4k2a Pip4k2b Pip4k2c Plk4 Poc1b Ppp1r35 Pqbp1 Rab11a Rab11fip3 Rab3gap1 Rab3gap2 Rabl3 Ralb Rbx1 Rp1 Sass6 Saxo1 Sdc1 Sdc4 Sdcbp Septin9 Sh3glb1 Snx18 Snx30
Snx4 Snx7 Spag5 Stil Stx18 Tapt1 Tmem216 Tmem67 Trim32 Ttbk2 Ubap2l Ulk1 Usp33 Vps4b Wdr44 Wdr45 Wipi1 Wrap73 Zmynd10

Exact source: GO:1902117
